Organism: Homo sapiens
Source: Probes & Drugs

Targets (5):
- ALDH1A1 (aldehyde dehydrogenase 1 family member A1): biochemical pActivity 4.4
- RAB9A (RAB9A, member RAS oncogene family): biochemical pActivity 6.45
- NPC1 (NPC intracellular cholesterol transporter 1): biochemical pActivity 6.45
- PDLIM7 (PDZ and LIM domain 7): cellular pActivity 4.13
- PHKA2 (phosphorylase kinase regulatory subunit alpha 2): biochemical pActivity 4.6

Compound: PD227251
